Gene-disease associations from all sources, text mining included, DisGeNET
Organism: Homo sapiens
Each line gives the genes, then the name.

CALCA, CALCB -> Calcifying cyst
CYP3A5, ABCB1, HAVCR1 -> Calcineurin Nephrotoxicity
TRPV1 -> Calcineurin inhibitor induced pain syndrome
EBP, NSDHL -> Calcinosis universalis
CASR, CYP24A1, VDR, CALCR, PTH -> Calcium Metabolism Disorders
POMC, ANK1, TGFB1, CILP, ANKH -> Calcium Pyrophosphate Dihydrate Deposition
BTF3P11, TNFRSF11B -> Calcium deficiency
SLC34A3 -> Calcium nephrolithiasis
AGT, TPSAB1, SLC26A1, TPSB2 -> Calcium oxalate kidney stones
ANKH, ANK1, ENPP1, POU1F1, SLC20A1 -> Calcium pyrophosphate arthropathy
GSR, TGFB1, RGS14, DGKH -> Calculus of kidney and ureter
CAV3, FBN2 -> Calf muscle hypoplasia
DYSF, ANO5 -> Calf muscle weakness
FUT2 -> Caliciviridae Infections
KMT2A, SMC1A, POLR3A -> Caliectasis
NOTCH3 -> Call-Fleming syndrome
SLN -> Calorie overload
TBCE, ANKH, FAM111A -> Calvarial osteosclerosis
SMOC1 -> Camptodactyly of 2nd-5th fingers
BHLHA9 -> Camptosynpolydactyly, Complex
IL10, MSH3, SPINK1, SUMF2, CDT1 -> Campylobacter infection
CD14, HLA-DQB1, IRF6, TLR4, PART1 -> Campylobacter jejuni infection
ANO1 -> Canalicular adenoma
ASPA, SPATA22 -> Canavan Disease, Familial Form
ASPA -> Canavan Disease, Infantile
ASPA -> Canavan Disease, Juvenile
ASPA -> Canavan Disease, Neonatal
ASPA -> Canavan Disease, Sporadic Form
APC, PMS2 -> Cancer Other
HLA-G -> Cancer and Pregnancy
TP53, BCL2, MSN, NGFR, PDPN -> Cancer of Lip
MMP2, GADD45G, TDGF1P6 -> Cancer of Nose
KLK3, PIK3CA, PBOV1 -> Cancer, Benign
PMS2 -> Cancer, Supratentorial
CARD9 -> Candida endophthalmitis
LTF -> Candida infection of genital region
CHIT1, MAFD2, TLR2 -> Candida sepsis
CARD9, CLEC7A -> Candidiasis, Familial, 2
WAS -> Cannabis withdrawal
ABCC9, KCNJ8, MED23, GH1 -> Cantu syndrome
